Gene set: MRC5
Species: Homo sapiens
Database: Enrichr library ARCHS4 Cell-lines
Set type: genes most highly and specifically expressed in a cell line or tissue across uniformly processed public RNA-seq samples
Resource: http://amp.pharm.mssm.edu/archs4

Genes (2394):
PCNX4, TMCO5B, VMP1, ANO2, GPAT2, SRMP2, ATP4A, SNX6P1, INKA2, FAM217A, HLA-L, NBPF3, RSL24D1P8, DPYD, IL12B, POLR3DP1, BNIPL, BLOC1S6, SPDYE22P, NABP1, RPSAP67, NOTCH4, GABRA2, SLC14A2, PDLIM1P1,
PSMA2P1, H2BC3, TRIM17, MAGI2, SMLR1, KCTD4, ZNF738, OR7H1P, KRT8P28, OR2L2, SLC27A1, SPATA32, NDUFA3P2, ZKSCAN8P2, THSD7B, OR2H5P, RPL12P24, AHRR, VWA5B1, RPL19P14, WFIKKN1, C5AR1, BCAS4, MRPS21P9, NDUFB11P1,
RCC2P7, CDC42EP3P1, ZNF439, TRIO, CFHR5, CLN5, KCTD16, PTCD2P2, ATP4B, ADCY4, MICA, ADAM29, ZNF557, COL4A4, ZNF763, FBN2, UTS2B, TGFB1I1, RPL23AP30, LGALS2, SLC6A20, CTIF, PDE6A, FSCN3, ATP5MFP6,
RPL18P10, KARS1P1, C2CD3, BORCS8, KLHL33, SLC16A3, NEXN, FER1L5, GLT8D2, KCNA7, GAPDHP14, WDPCP, MORN3, NOTO, KIRREL1, TSPAN11, RPL7AP65, DPPA2P4, TTC21A, RPL5P13, OR10A2, ERVW-1, BEX1, CARMIL2, MEIOC,
CELP, SCN8A, ELOA3P, DNASE1L2, ASIC4, EIF4BP5, SIGLEC16, MTCO3P15, UBE2V2P4, KISS1, ITGA7, SLC9A3P3, WDR38, GADL1, AP1M1, LUM, ANKRD60, PIN4P1, NOP56P2, COL3A1, ACTBP14, PPP2R2B, YPEL5P2, AFF3, FRMPD4,
NRK, EMC1, SLC25A45, THAP12P3, PCDH12, RAP1BP3, KIF18B, FOSB, ELOCP28, GNG3, TNPO1P1, TCF7, OR10Y1P, GOLGA5P1, UTY, MUC6, CICP13, DPYSL3, HEXIM2, MMP2, CCN3, IL31RA, EGLN3P1, SAMM50P1, AKAP5,
DBIL5P2, OR2L6P, COL28A1, GRAMD4P3, BRD7P4, SLC16A7, ORC6, ARHGAP28, EIF3EP1, LRRK1, TMEM78, P2RX5-TAX1BP3, P2RX7, SLC25A14P1, CTF2P, SPAG8, OR10A6, ENPP7P12, SLC25A34, SMU1, HLA-W, ACOT11, HMGB1P21, U2AF1, NDUFB4P8,
MTND5P26, TMEM252, CIITA, YTHDF2P1, CIMIP2A, COX4I1P1, IQCC, NPEPPS, PABPN1L, MYO1G, ANLN, MCF2L2, SH3GL1P1, ALG1L11P, UCP3, ADRA2A, FRRS1L, OR2D3, EPG5, MKI67P1, CDH13, ATP6V0CP1, B3GALT4, MTCO3P42, ATCAY,
C2orf92, BICD1P1, IRGQ, ARMCX4, HOXA2, PRR30, WNT5B, SRP72P2, MTCYBP3, GAPDHP61, GRAMD4P7, TMPRSS12, RPS15AP11, NTF6A, RBMY2FP, LAMP5, P4HA3, KRT33B, SLC4A8, VTI1BP1, STX1B, SV2A, PLPPR4, NDUFB10P1, DMRTC2,
FTH1P26, AZIN2, GSTP1P1, PRR25, PRELP, DSEL, RUNX1T1, DGKH, CAP2P1, GBP1, ACTL11P, APOL5, TGFB2, FNDC8, PRND, RPL3P6, SCN2B, OR10AE1P, STARD13, VWA5B2, PDCD1LG2, SACK1E, RXFP4, ECEL1P3, IAPP,
OR2B11, CROCCP3, UCN2, RPL36AP48, HLA-T, AKNAD1, ZNF7, RAB26, KRT17P4, PSTPIP1, CSPG4P12, RPL7P14, TIGD5, H1-9P, RPL12P42, VN1R93P, KRT18P67, GPR176, ZNF382, RGMB, SF3A3P1, CRIPTOP6, PAPPA, RPL3L, FAM228B,
HNRNPDLP2, ORC4, THUMPD1P1, CDY4P, RBM22P2, GOLGA6L22, CCDC73, CKAP2P1, DOCK10, STXBP6, TPST2P1, ARHGEF39, TMEM80, ANXA13, MTND1P36, RPL7P4, SCN3B, TBC1D27P, KLC1, ADAMTS5, SLC25A2, TGM6, APOL4, BTF3P6, PAX8,
CYB5R4, CATSPERQ, PLA2G4D, MASP2, ALG10B, MIX23P3, AGO3, FRMD6, MTNR1B, ZNF547, TRIM64EP, HSPA8P19, RPL23AP50, GSDMA, DNAJB5, FER1L4, NPM1P13, SIM1, XDH, NDUFB8P2, MAP3K19, EGR1, POU5F1B, MAP3K14, RNASE10,
CLCP2, SLC7A14, TAGLN, NXPE4, ZNF101, TSPYL3, CSKMT, GPR151, KRT8P6, ADAM19, OLFML2A, HNRNPA1P29, TGM4, COL24A1, ECM1, DBH, PGBD4, RASA4, HAUS1P1, CCNB2P1, CABP4, PCDHB1, FLNC, JPH2, ASB18,
FCF1P8, KATNAL1, ADAMTSL3, NPFFR1, MTCO2P15, DKK1, IL12RB2, PRAM1, LRRC7, ARHGAP23, ZNF675, HINT1P1, AKIRIN1P2, HOXB1, TCTN1, PODNL1, CCDC89, NFKBID, PDCL3P6, CMKLR2, ALG11, GJA1, AK4P5, KCND3, SLC16A2,
TERB1, POLR2J3, C1QTNF2, COP1P1, LAT, JAM2, DNAJB1P1, DIAPH3, SRSF10P1, SAMD11P1, SGCA, SLC24A2, ASB3, ETV2, PLEKHM1, SMARCD3, CHST12, PTGIS, FBXL7, LSMEM2, FABP5P5, DNM1P51, DPPA5P4, ALPK2, ZC3H11D,
ZNF264, SPACA6, EIF3KP1, ELAC1, CDKN2B, MRPL37P1, KLF3P1, ASPA, TLR9, GJA6P, TRAF6P1, MTND4LP7, MFAP4, UNC80, PKD1L1, RPL7P21, OLA1P3, SH3GL1P2, OR1K1, MTND5P2, PITPNM3, P4HTM, FSIP2, CUL1P1, ZNF670-ZNF695,
ATP9B, CIDECP1, BTF3L4P1, DCDC2B, QSOX1, ZNF492, ARHGEF17, GNAI2P2, AQP6, BCHE, CA5A, ATP8A2P2, C5AR2, TMEM95, GCM1, ADRB3, CYP3A5, FGFR3P6, RIMKLBP1, GALR1, FUT2, SYT16, RHOJ, NYX, CYB561A3,
RPL21P3, CCDC85A, RBMS2, ABHD1, OR52I1, DEFB108B, PDSS1P2, CAVIN1, RBM4B, MRPL53P1, SLFN12L, PLIN4, SACK1C, ZAR1L, LRRN1, H1-5, ZFP64P1, SHISA9, ASS1P5, NEDD4, MCMDC2, TAS2R13, SLFNL1, MS4A10, EGR2,
MMS22L, ADAM5, SPATA21, NOPCHAP1, SPDYE10, KCNJ6, NDUFA5P3, PIANP, RPS24P16, FBXL2, STOML1, CNPY4, CICP22, RNF138P1, ZDHHC4P1, AK4P4, HSPA1B, SDS, DIO2, PGM5, PDZD7, ZCCHC18, MPL, KDM5D, SOX15,
ROS1, ZNF70P1, RPL21P44, KIF6, VN1R80P, OR5E1P, FCRLB, AGTR1, MORC4, GCSHP4, TAS2R42, ZNF26, TRNAU1AP, CAVIN2, PXDN, ARFRP1, CREB3L1, NKAPL, CYP1A2, YBX1P4, RFTN1, OR5C1, IFNA20P, C1QL4, LAYN,
OGG1, YJEFN3, GOLGA2P1, RBM14-RBM4, B3GNT4, SAPCD2P3, PRDM5, ABRA, DND1P1, CRX, ATP5PDP3, TPM3P1, CPZ, PSMA6P2, RCVRN, AMOT, SPEG, TAS2R7, OPRD1, OR2L9P, AOC2, HNRNPMP1, RPS12P28, LRRC46, ARHGAP30,
NLRC5, EVI2A, KRT8P29, TIGD1, NBPF9, MYLK, ZNF804A, MTCO3P23, ENPP7P10, ARGFXP2, ANXA2R, ANKUB1, THAP12P9, FGF5, MTND4P32, MAB21L3, RPL35P6, PALM2AKAP2, CHRDL1, PDE10A, RPL29P30, TAS1R1, ACTL7A, ZNF299P, CCDC81,
LOXL2, UPF3AP1, DDX3Y, TRMT9B, GOLGA2P4, NDUFA5P2, TRPC4, MTMR9LP, RFPL4AL1, DNAJC10, CYCSP19, NTAN1P3, SNRPFP4, FGF1, RPL17P40, HEXIM1, HAPLN1, MRGPRF, LDHAL6CP, ACOT12, GUCA1A, PTPRG, ERN2, RPL3P10, SPATA6L,
TLCD2, SMCO1, PPP1R27, GGN, HSPE1P13, TEX26, ZNF85, OR2AG1, HOGA1, AJUBA, MYLK3, PLOD2, COL1A2, PKD1L3, SERPINB2, IMMP1LP3, ZNF780B, RPL7P43, ADH5P3, GLYATL3, CICP5, GLIPR1, PRDX3P4, COL10A1, PI16,
PP2D1, ZRSR2P1, GAL3ST4, ZNF45, PIGL, FEZF2, OPHN1, TCF23, FBLN7, AVIL, RFPL4AP1, MIP, TSEN15P2, LTO1, TMEM239, MSH4, H2BC10, HSPE1P7, DNAJB6, ZNF445, REXO1L1P, MYOC, CTAGE1, HEG1, PYCARD,
NTN3, PDE1C, RNF151, RPL39P5, NRADDP, RPL23AP23, AP4S1, GPR155, TCEAL3, XKR4, POU3F2, TRARG1, FCAR, SPMAP2L, DNALI1, TMED6, S1PR1, CARD9, VSTM5, OR7E18P, CEACAM8, CTNNA3, GUCY2GP, TMBIM7P, GNRHR2,
BNIP3P8, CD160, DRC3, TMEM138, ALG1L10P, CD209, RSU1P3, KIRREL3, SPIB, ROBO4, KRTAP4-11, ZDHHC15, L2HGDH, RNF225, ENAM, EXT1, ABI2, SLC25A38P1, NEK5, PLA2G5, PDGFRB, HPSE, ANGPTL5, ASTN2, COG8,
CLEC18A, KCNRG, BNIP3P40, TTLL13, MME, TUBB4BP2, NAT8B, CCNHP1, KCTD9P5, RNF113B, UQCC3, CICP26, MED9, PABPC1P1, PSG10P, PLET1, ASCL3, RPS4Y1, PLCB4, MICAL3, PSG6, TKTL2, TBC1D29P, PSMD10P3, ATRNL1,
GDF6, CIDEA, FCF1P1, NPM1P11, ZNF431, TLL1, SLCO1B3, WDR97, TOP3A, FNDC7, IFNA5, CD180, KCNAB1, OR7E122P, AMT, H3C8, IL17RA, CDKL4, FANCD2OS, GFAP, RPS14P4, TMSB4Y, TMEM72, TFAP2E, MTCO1P25,
SETP5, BNIP3P33, ZNF98, VWC2L, SULT1B1, CYSLTR1, NAV1, VCAN, ZNF19, GARIN4, DNAH11, IMPDH1P11, CHRNB2, EEF1DP8, TMEM236, SLC39A2, EMC3-AS1, SCRG1, STK33, PPME1, NANOS1, MARCKSL1P1, ZNF101P1, PIEZO2, YRDCP1,
ATXN3, ENSAP1, IL6ST, OTUD4P1, ZNF283, FTLP14, HLA-V, EIF4EBP2P2, MAS1, RPS20P22, VCPIP1, OR7E94P, ELOA3DP, GP6, ZACN, RPL12P7, PDLIM2, FZD2, NPPA, BMS1P22, ADAMTS4, MC4R, CCDC74BP1, TMEM82, ZNF383,
TRABD2A, KCNAB3, CXCR3, CCT5P1, NAV3, ZNF603P, DAAM2, ITGAD, ZNF44, NRXN3, MAMDC2, RPL7P19, PSPN, PTK7, OVCH2, HEMK1, H1-8, TIMM23B, ODF4, APOBEC4, COX7A1, THAP12P8, ARR3, OR2AK2, GSTA8P,
PLK2, ZNF788P, CFAP251, TBC1D3K, CEACAMP11, TAC4, C11orf16, BEND3P2, PKNOX2, MYT1L, GRIA4, BTBD19, FMN2, FUS, CDK15, FDPSP3, TMEM223, SLC37A2, BBS5, RPL21P136, DISC1, MMP21, ENPP7P1, CSPG4, SEPTIN7P6,
PIN1P1, EXOSC2, DUXA, CHCHD4P4, PRPH2, ZFHX4, GP1BA, CDCA4P4, ODF2L, DNAAF1, MRPL42P2, TENM2, SLC35G5, EIF4A1P8, IPPKP1, NTRK3, SZT2, CEACAMP10, PRSS27, OR10A3, UNC13C, EID3, PAK5, ENPP2, VN1R11P,
OR10AB1P, ZNF774, SLC5A3, OR2B2, SOD2, KRT17P3, ZNF849P, HMGB1P46, TMEM130, HLA-DOA, GCSAML, GATD1, HBEGF, PCDHGC3, ZNF20, TMEM150A, CRISPLD2, NOTCH2NLA, HLX, GPR78, MAPK6P3, ZMYND10, LIN37, OR7E24, ZNF527,
IFNA21, PCBP2P1, OPRM1, CNDP1, SEMA5A, TSPAN31, CCNL1, GPR62, GTSF1L, IFITM9P, GEM, CENPUP1, PSMB11, HSPA8P18, HSPB9, TMPRSS9, OPTC, TTYH1, TNC, MAP3K12, SCD5, MYO7B, DMAC2L, UBL5P4, HOPX,
WDR62, OR2AE1, MTUS2, FCN3, CLDN18, SBSPON, TRBV5-4, EIF1AXP2, SDHCP3, TTLL9, IPO5P1, KCNMA1, SLC24A4, MZT1P1, GPR83, CYCSP2, TFAP2A, IGSF6, CLEC2D, CAMK4, SLA2, MRGPRX3, SLC9A4, TSGA10IP, SYF2P2,
PROCA1, RAB3B, TTLL7, ITGA11, SLC36A2, MTCYBP32, TAPBPL, CNTN2, CDC27P2, RSPH6A, DDX11L2, PLEKHG2, MDS2, KCNH1, BPIFB9P, SRGAP2, CIMAP2, PMM2P1, RPL29P14, HELLS, NIM1K, RPS3AP2, FLCN, EYS, IL18BP,
HNRNPA3P2, ZNF729, BHLHA9, KCNMB1, SRPK3, KCNG4, CBLL2, PTPRQ, AK3P5, EFHC1, MTND2P32, QRFP, PPP1R8P1, GREM2, F2RL2, TRIM41, H2AC7, PRDX2P3, CRHBP, DNAJB7, DNM1P38, PIK3C2A, TBX6, TNFRSF9, RPLP1P13,
SNX18P10, IL3RA, CDC50CP, EP400P1, OR6L2P, SLC25A1P1, BPIFB5P, NT5E, FAM204CP, TUBBP8, WASF1P1, PLCE1, P3H1, IDI2, OR10A4, ZNF99, SFRP1, BMS1P2, OR11H4, GDI2P2, STX8P1, CEP295NL, KATNBL1P2, HSPH1, WDR55,
IQCN, CCDC38, NACAD, GMCL1P2, CFAP69, LAT2, MCM8, RIMS2, CBLIF, LRRD1, MTND1P9, ZCCHC8, TMEM106A, MPC1L, FAM156A, PCF11, PSG7, ANKLE2, PLPPR3, RPEP3, TLR4, CFAP54, NPAS4, DRC9, TNFRSF13C,
ZNF625, COL7A1, MYOZ3, A4GNT, GRM8, LOXL1, GMPPB, DNHD1, ZNF671, ACTN1, VGLL2, TMEM119, EPB41L4A, NUTM1, ZNF90P2, STARD9, POLR2J2, ZFPM2, ATP6V0E1P1, SLC1A6, LRRC2, SPDYE1, OR7E23P, DALRD3, ZNF714,
SLC52A1, FCRL5, PSG5, SPARC, COX6B2, CRNN, DDI1, RPL7P42, TEAD1, ASS1P9, G6PC2, RELT, MYH7B, CHRNG, TSPAN4, RASEF, ZBTB8A, MROH7, HAS1, TMEM47, PTGFR, TMOD4, ZNF575, PEBP1P2, TRIM73,
THUMPD3P1, ZNF725P, FRK, ROM1, COL12A1, SFTPC, SOD1P1, PDE6G, CGB7, C9, FAT3, OOSP1P2, ELAVL2, NDUFB9P1, APCDD1L, CLPS, LRCOL1, IGLV1-50, ZNF500, TOPORSLP, SLC25A39P1, IL13, ZIK1P1, UQCRBP2, PPP3R2,
RPS10P16, FGD2, NOS2P3, ACTG1P20, SLITRK5, CLDN5, FTH1P1, CCDC30, RNF7P1, NXF1, TPM1, SLC60A2, FBXL9P, HCRTR1, NXNL2, CSDC2, ARMCX2, OR10V2P, SLC10A1, SEZ6, DIRC1, GDPD2, CYP4F8, RBM22P4, HTR7P1,
NKPD1, OR52I2, VSIG8, RPL31P47, FLNB, NAALAD2, ITK, NPAP1, ADAMTSL4, NRN1L, TSSC2, CD99P1, NBPF19, MGAT4C, PPIAP2, BLACE, RPS2P44, PRRG3, PDZD2, TSPAN10, RPL7AP10, PDGFD, RPS16P5, RASGRF1, CNTN5,
PRDX3P2, ELOA3BP, PRKCA, NOTCH2, SLC11A1, RPL31P20, RS1, HADHAP1, KRT26, CYCSP11, PGM5P2, PTPN2P1, OR10J6P, ART1, ZNHIT2, UPP2, KIR3DX1, RPL6P9, PPP1R2B, SRPX2, DDX11L5, BLID, CCDC144CP, EFEMP2, L3MBTL1,
GRIN2A, AKR7L, ATG12P2, ITGA4, SSC5D, TRPM5, TMEM182, KLF4P1, ESCO2, MIEF2, BICDL2, ADGB, RHEBP3, SLC2A3P4, SLC39A5, EIF5AP3, RUNX1, RBPJL, JAM3, ENPP6, HMGB3P21, TENM4, NUCLEOLINP1, RUNX2, CTRB1,
FAM227A, LHFPL6, WFIKKN2, CAND2, SFTPB, LTV1P1, RPL7P17, HTN1, HDAC1P1, ZFY, FN1, ATP5MGL, ADAMTS12, POM121L14P, PRORY, TRBV5-8, REC8, IL12RB1, AQP5, GSTM3P2, CEACAMP9, AMIGO3, ZNF793, NBPF14, MPP4,
DPRXP5, RNF24, SERTAD4BP, MAGOH3P, CYP27C1, IARS2P1, RPS12P5, TRAV36DV7, RABL2B, PRKDC, B3GALNT1P1, ZNF707, ACP4, NAP1L2, METTL21A, ZNF791, F2R, SLC6A7, DYNC2H1, ZNF563, RD3, EIF4A1P1, MTND2P2, PCDHB16, KCNB1,
NDRG4, PEAK1, CDH4, MTND1P6, ZNF471, OXTR, HDAC9, GNGT2, KLHL35, NODAL, SFTPA1, THEMIS, PPP1R15A, KRT18P31, PES1P2, OR11A1, HECW1, DIPK1A, RPS3AP42, CACNA1A, SLC16A12, OLR1, CRYBA1, IL11, GSTT1,
RPEP6, PINLYP, TSC22D2, KLB, LEKR1, ZNF878, FBXO15, GIMD1, CCDC190, CHRNA1, MORF4L2P1, CLDN11, SLC51A, RIN1, CCNJP2, SURF1, FDPSP7, PCNPP5, RBM15, SIGLEC15, DFFBP1, RYKP1, KCNH3, SPATA31F1, TRIM11,
PTP4A1P6, MTATP6P15, ANKRD30B, GHSR, SEMA3E, KRT18P40, TENM3, CALB1, ATP10B, RPL23AP70, RHOQP1, MLANA, CATSPERG, ZKSCAN8P1, GCNT1P1, IFNW1, DNAJB13, VTA1P2, LCT, BNIP3P38, LRRC74B, ERVFRD-1, DIP2C-AS1, RAD17P2, ARHGEF15,
GLYATL2, PCDHB13, SEC13P1, MTCO3P21, INSYN2B, CCDC17, RECK, FDPSP4, GADD45B, GFRA1, WTIP, A1BG, CPA3, SPDYE6, HAS3, RPSAP41, POPDC1, FHOD1, EFCAB3, FGF13, NOL8P1, MSANTD1, TMEM200B, CST9, CTSC,
PPP1R26P1, SHOX2, CTBP2P7, PNPT1P1, PRR13P2, ISLR2, MAGED4, CEP89, KCNH6, RPL21P54, MYOCD, ZNF230, MIPOL1, USP8P1, LRRC73, MARK2P8, VGLL3, FAM111B, H3C3, ZNF708, CLMP, OR4N2, CCL22, H1-12P, RPL3P11,
PSMA6P4, RNF222, AMOTL2, GPR17, SKINT1L, GPR173, KRT19P4, TMEM45A, PLAC8, KCNS2, PHOX2A, APOLD1, GARIN5B, CDHR5, CFAP92, GGCX, PPM1AP1, SLC25A20P1, SMAD2, KCNK2, TULP2, SPTAN1, MTND4P15, RPS6KA5, CCNB1IP1P1,
PSG9, UGT2A1, VPS26BP1, DST, ADAMTS2, MBD5, CATSPERH, OR7E2P, SPMIP10, FNDC3CP, PCDHA4, LEAP2, ADRB2, AMDHD1, TPM2, ZNF723, SRD5A3P1, LRRC4, SELPLG, NAALADL1, SLC25A35, CIMAP1A, LRTM3, CALHM1, KIAA1328,
ITGB3, MEMO1P4, PTPN14, PCDHGC5, CCDC169, NUDT19P3, ATP1B4, SLC38A5, FOXD4L3, NPB, USP9Y, PLA2G10, OR2H2, LOC102723475, H3C11, ETS1, ZNF101P2, ZNF546, PRELID3BP8, ZNF209P, BGLAP, DBIL5P, CAVIN3, FAM86GP, CCDC144A,
ACAP1, GBA1LP, HMGN2P35, CBX3P1, ZNF554, WNT4, OMG, IFFO1, EIF1P6, ECM1P1, RPS20P2, TMCO2, AK4P2, CCDC122, DDX11L10, IKZF3, MRPS17P1, CA14, IRGC, FLNA, ECEL1P2, SNRPCP19, HSPE1P27, ST13P16, LDHC,
DKK3, ABCC9, BEST1, CRIM1, GPR61, PHF24, FFAR2, OR2L5, ROCK1P1, METTL21C, ILDR2, OFD1P17, LIMS2, IFIT1P1, USHBP1, TSNAXIP1, TMEM244, IGFL4, SLC35G6, CCN1, CFL1P8, GPALPP1, KRT8P31, COL11A1, CTBP2P8,
CYP2A6, PEX26, ZNF662, RPL21P132, DCLK1, TBC1D10C, ANKLE1, KRT34, RPAP2, RPS26P52, TRBV12-5, KATNAL2, PGAM4P1, CCN2, FBN1, HSD17B2, RPL23AP80, TSLIG3C, SCAND2P, TGOLN2, KRT8P40, SRRM4, SRRM5, NDUFB10P2, STKLD1,
DOCK2, CENATAC, CRIPTOP7, ITGA3, DSE, NIBAN3, RPEP4, ALG1L2, RPL9P16, AEBP1, DDX11L8, KCNH7, ALPP, ITGB8, ALKAL2, SCIMP, RBPMSLP, PGA4, HSFY2, ADM, SGCD, TMEM91, DPY19L2P2, TMEM212, TICAM2,
COL16A1, LRRC57, VN2R1P, PCOLCE, SLAMF7, CA6, CENPCP1, LASP1NB, CYP46A1, XAF1, ME3, MROH2A, ANGPT4, RPS3AP23, PSMA2P2, MYL6BP1, GLYATL1, TMEM200A, PTP4A1P2, LIMA1, NIPA2P4, CCBE1, LMOD1, WNT5A, SHMT1P1,
PDZD9, CFAP221, SERPINB7, CEACAM19, FADS3, SELENOV, CYP26C1, PYDC1, PRUNE2, ZNF750, TBC1D8B, GSG1, ZNF91, ZNF844, SPRYD4, KRT18P59, RPL29P19, EPHA1, MST1, FKBP6, GARIN2, OR11M1P, SSR4P1, GJA9, GALNT15,
DENND2A, CDC27, NFAT5, ZNF843, MS4A4E, PHB1P13, ANKRD53, COL5A2, CCDC80, MECOM, CYCSP52, PTBP2, AGER, SPON1, FGF22, RPL17P49, SLC44A3-AS1, PSG1, ZSWIM2, UBTFL6, CTRC, GGT6, BEST4, ISL1, MAMDC4,
BDNF, PLLP, ABL2, MYL9, CTAGE14P, BLZF2P, TCTN2, BEST3, MTAPP1, CERS5, ZNF483, FDX1P2, BTBD18, ANGPTL7, RBBP4P2, OR7E13P, TUBG1P, POU5F2, SAMD14, TTC16, RPL36AP51, GYS2, ABHD17AP3, NOM1, PABPC1P11,
KHDC1, PAQR5, CTSW, SAP18P3, ZNF519, PRSS23, SPATA25, H4C15, H2AZP1, ITPRID1, PLA2G2E, POU2F2, IGFALS, CNN1, RCAN1, KCTD19, LRRC66, KIAA2012, UBTFL11, ZBTB3, LRRC10, HNRNPA1P25, ZNF814, ZNF75BP, SYT11,
CRYGN, AGO1, ZNF385C, SEMA3B, SERPINH1, HCFC1R1, OR2Q1P, KHDC3L, RTL3, ZP1, IL34, ZNF549, MAN2B2, ADAMTS16, SPANXN3, ZBTB25, ALK, GBP3, CTRB2, TIMP2, FOXD4L4, BCL2L14, JMJD6, CDC42P1, RASSF10,
FSTL1, GYG2P1, MIOXP1, MAP3K7CL, RPS5P2, ELOCP33, ETF1P2, CATSPER1, RPL18AP2, MXRA7, CTBP2P2, ADIG, GNB3, CLIP3, CYP2T3P, ASB16, SSX13P, TAS2R1, SRPX, LENEP, OVOL3, DCHS1, LBHD1, PPP2R3A, MRPL48P1,
KAT7, HMGB3P26, KCNJ14, SNX22, CDC27P1, TCEAL2, ATP5MFP1, SMARCE1P3, FTO, OR2K2, ST8SIA1, HCG27, KRT18P57, PANK2, ZNF154, MARK2P17, KRT18P62, MYH9, OTOA, GRIN2C, SMG1P7, B3GALT2, SOX5P1, RPL31P60, SRGAP1,
SP7, CHIAP3, HTN3, EDIL3, OR5P2, TRIM22, PHOX2B, ST3GAL2, KRT18P13, PKD2, SETP17, GRM2, CNGB3, OR7E59P, FBXO24, P2RX2, GJC1, SYNE3, TXNDC8, GPR79P, TMEM86A, KIF5C, ANKS3, RPL10AP1, RPL6P12,
ZNF799, NECAP1P2, TMPOP2, TCF21, PSG4, TMPPE, CD34, RPL23P4, SLC44A2, MORN1, WDR82P2, C1DP5, IDO2, SENP3-EIF4A1, GPR84, TMEM151B, KLRD1, ADAM11, PLEKHG7, TXNP6, LPP, SERPINB10, NID2, COLEC11, GPR65,
ZNF185, RPS6P8, CCT8L1P, NIFKP9, COLQ, SLC8A1, RPL23AP64, DDX25, LST1, FLRT2, AIRE, CYP2T1P, RPL7AP2, CADM4, GNAT3, RPL23AP33, FADS6, PANO1, UBAP1L, C1QTNF5, TTC34, GPBAR1, AIFM1P1, UBE2D3P2, SHC4,
NAP1L3, PKD1L2, PPP1R1B, PRRX1, BNIP3P42, ZNF224, HINFP, SLC22A14, COL1A1, LINC00933, OPA3, NNAT, PRR13P4, SLC45A2, POU5F1, TPRX1, ABCA9, NFKBIZ, TEX9, TATDN1P1, RPL31P52, HYPK, LRTOMT, ENPP7P5, CD24P2,
LARP1P1, NANOG, PSMC1P4, ECSCR, XKR6, H3C15, MTCO1P4, GLI2, FTLP1, SPEF1, NXPE1, LYPD5, HNRNPA1P35, USF1P1, FAM120C, EIF4E1B, FAM180B, TRIM56, CCDC148, ZNF79, ORAI2, ANKDD1B, TAS2R9, NRG1, SAMHD1,
RPP14, CLEC18C, ADAMTSL1, UBE2CP3, GREM1, RPS2P41, ZBTB12BP, TAS2R8, KCNS1, DOC2GP, PDHA1P1, H3C6, PSG3, TNFRSF4, HLA-DQA1, YBX1P7, PRR5L, KATNBL1P3, PSG8, PCSK5, SLC22A13, MTND1P32, HNRNPA1P24, TXNP1, UCMA,
DBP, HTR1DP1, PTPRZ1, TP53AIP1, C1QTNF7, FCF1P7, KCNE4, COX6CP7, ZNF404, PATE4, SLC25A18, TMEM210, H3C14, PHYKPL, RPL13AP17, MTCYBP18, GPN2, EIF3FP1, NUP210L, MTO1, ADAM3A, SPTBN5, PNLDC1, PHKG1P2, H3C4,
CALD1, NFE2L3, TOGARAM2, CICP9, CD226, ACKR5, MRPL15P1, CCDC200, SCN9A, ZNF493, CPA4, RXFP3, HSPB6, OR55B1P, WFDC1, ATP8B1, OR7A19P, NPPB, ZNF419, COL13A1, SLC7A7, SCN5A, TMEM235, TRAPPC3L, RRN3P1,
GAPDHP55, ZNF699, KRTAP2-3, IL7R, APOOP4, SUGT1, PLEKHH2, CA9, GPR162, FAM221B, CEP164P1, MYH11, MYBL1, DLEC1, UTRN, ZNF587P1, CACYBPP1, SLC35A3, OR11H6, ZNF660, MAGED4B, PRDX2P1, PRYP3, ERVFRD-3, MCCD1,
OR1F2P, CAV3, TREH, PYGM, PSORS1C1, IGFBP5, SEMA3D, IL4, CD177P1, ENDOU, ARSI, ZNF284, DNAAF19, YWHAQP5, CLK3P2, CCR4, LSAMP, SPEM1, TRIM67, CDH12, SCHIP1, PARP15, FOXD1, GNG13, HIGD1B,
AOX1, OR2L8, DDX11L16, LRRN4CL, KPNA5, FRMD5, GNRH2, OR10V3P, L1CAM, KRT18P34, SLFN11, OR2L1P, TVP23C, UBE2V2P3, PRELID1P3, TTC7B, SLC9A5, MIA, GLYATL1P2, TPI1P2, PGAM5P1, PARVA, MEDAG, TCEAL7, FAT4,
H2AZP4, RSRP1, RPL27P12, TRIML2, SULT1C5P, ITGB1BP2, AHNAK, PLAUR, PCDHB11, DNAJA1P4, MOXD1, HSPA2, MFRP, RNGTTP1, SPDYE16, INSYN2A, EXOSC6, RDH16, GLIS3, SLC5A7, KL, MAGIX, CNIH2, TMT1AP1, LRP1,
HLA-B, LILRB3, ADCY2, SPRED3, FAIM2, IGFN1, ADAM32, ST13P21, LRRN4, RPS20P31, CDSN, GBP4, TAS1R3, TMEM89, CDH6, SYT5, XBP1P1, KCNV1, KCNK7, MACF1, MATN2, LINC00680, OR7E100P, MUSK, CDC27P3,
HTR2A, MRPS33P2, OSTCP6, TRIM59, SERTAD1, BNC2, CFAP99, TRIM80P, ESR2, ANKRD30BP1, DUXAP4, CDK4P1, PGAM1P11, SPINK9, GHRL, SLC35E3, OR14K1, ZNF619, MCAM, ZNF665, MMP24, TMEM213, FSCN2, HEATR9, FAM106DP,
IFITM5, ZC3H10, VSX2, THRSP, VSTM2A, HMGB1P7, PDE12, LETM2, ZNF430, PLXDC1, NDUFA3P3, RANP5, KCNK4, GPR37L1, ZBTB8B, PPP1R17, INTS6, VPS13B, RTP3, AQP2, ZNF433, RAD51AP1P1, FAM221A, OR10A5, IER5,
PGAM1P9, ZNF506, RPL21P121, GPR179, TRAM2, SPANXN5, ZNF773, IL19, CCDC125, SERPINE1, KRT18P60, LHFPL3, AIMP1P2, ALOX12, EPB41L3, ARL4AP2, HTRA4, GDNF, ACTG1P24, LRRC17, SFT2D3, AXL, PAIP1P1, PRKG1, MPEG1,
SNX32, AKAP17BP, NEGR1, RBMS3, NGF, UPB1, CACNG8, DPRXP1, TPTE2P6, STAT2, MC2R, SIGLEC11, KRABD2, JUN, CYCSP4, MED17, PTCH2, PROSER3, EIF4EBP1P1, EIF1AD, ACTL7B, PKMP3, GPR152, CDKL5, OR7E19P,
PRSS53, ADHFE1, LMO7DN, DDX11L9, FOSL1, OR4A14P, GOLGA2P9, EPB41L2, FCHSD1, MTND2P26, DAZAP2P1, MTCO3P29, FOXR1, WEE1, SETP10, GP5, RSPH9, KLHL10, TCAF2, LRRC37A4P, TMEM40, LY6G5B, H4C13, MTCO2P19, MTND5P28,
ZNF962P, ATP5PBP6, KIAA1755, PRKY, TCF7L1, MGAT5B, GLIPR1L2, GCNT7, TGIF1P1, LRRTM2, OGFOD1P1, MUC20P1, MTCO1P17, NDUFAF4P1, IRF1, RPL23AP19, PRR13P1, ADGRD2, KCP, PCSK7, MMP16, SLC10A5P1, COL8A2, RDH5, MTCO3P44,
ABI3, COL5A1, SLFN12, SOCS5P3, CERKL, KRT18P4, MTATP6P19, RFPL4A, RFTN2, NAIP, SLIT2, OR7E21P, RPL15P4, MARK3P1, FAP, H4C7, COL8A1, RPSAP38, MED28P1, RUNDC3A, ZNF833P, RPS2P1, POGLUT2P1, RPS20P25, SCGB1C1,
ADAMTS1, RPL26P9, FOLR3, ELOA2, RARS1P1, GAL3ST3, SFT2D2, PDE6B, FDPSP8, SPACA4, YPEL4, ZNF780A, TMEFF2, ERC2, LY6G5C, KRT18P37, GVQW1, ADI1, CFLAR, NPIPB9, SLC2A5, BARHL1, PRSS33, B4GALNT2, NUDT19P4,
RPS5P3, TEX38, KANK3, NENFP1, KRT18P24, OR52W1, SEBOX, AMZ1, VHLL, SGO1P1, RIMBP3C, SSTR2, CD300E, CEND1, ASB6, OR7E12P, STARD5, OR2X1P, ZNF789, TRIM72, TMEM256P2, DDX11L1, GPR137C, SOX10, PTN,
GSX2, WHAMMP3, IQCJ-SCHIP1, FBXW12, RASGRP3, PCDHGC4, TDRD10, PUDPP2, ARMCX1, HMGN2P38, INTU, SPSB2, CLDN24, SNRPCP4, FAM111A, LDHAL6A, CAPN12, CCL19, OR5AU1, HSFY3P, DENND2B, TEKT2, TBC1D28, OR2S2, NAP1L1P2,
PPP5D1P, B3GAT3P1, TWIST1, RAX2, TXLNGY, ADGRA2, OR7D2, GARIN1A, H3C7, BRICD5, PGAM1P3, MARCHF4, GAPDHP16, EPPIN, IMPDH1P6, HMGB1P13, ZNF225, ANKRD36BP2, HMGB1P47, ARL10, NUPR1, USP49, MMP19, H2BC9, TMEM134,
THBS1, ZMYND19P1, ADGRE1, RILPL2, ARIH2OS, NLRP10, OR13D3P, BNIP3P25, IL11RA, HNRNPA1P54, SLC22A20P, RPS26P43, MRPL35P1, MOK, BZW1P1, KRT18P7, TMEM192, ZNF442, RIBC1
